Gene list: tris(1,3-dichloro-2-propyl)phosphate
Species: Homo sapiens
Database: Harmonizome dataset CTD Gene-Chemical Interactions
Link: http://ctdbase.org/detail.go?type=chem&acc=C016805
Set type: chemical
Association: gene-chemical associations by manual literature curation
Measurement: association by literature curation

Genes (7):
- ESR1 (estrogen receptor 1)
- CAMK2B (calcium/calmodulin dependent protein kinase II beta)
- NR1I2 (nuclear receptor subfamily 1 group I member 2)
- PGR (progesterone receptor)
- NR3C1 (nuclear receptor subfamily 3 group C member 1)
- AR (androgen receptor)
- CAMK2A (calcium/calmodulin dependent protein kinase II alpha)
